microRNA set: regulation of protein localization to synapse (GO:1902473)
Species: Homo sapiens
Database: miEAA, GO Annotations indirect mature

microRNAs (3):
hsa-miR-21-5p, hsa-miR-218-5p, hsa-miR-9-3p
